Gene set: PMC9510054-mmc2.xlsx-1J-Gene Sets-ARDS UP Score
Species: Homo sapiens
Database: Enrichr library Rummagene signatures
Study: PMC9510054
Set type: gene sets mined from supplementary tables of open-access papers
Resource: https://rummagene.com/

Labelled up (116):
ACER3, AGFG1, AHSP, AIM2, AKR1C1, AKR1C2, AKR1C3, AKR1C4, ALAS2, ANKRD22, ARG1, ARID5B, ASPH, ATP6V1C1, ATP9A, BATF, BCAT1, CD177, CD44, CDK5RAP2, CDKN2C, CLEC4D, CLU, CNIH4, CYP1B1,
ECHDC3, EMILIN2, EPB42, ETS2, EXOSC4, EXT1, FAM20A, FAM89A, FKBP5, FOXC1, GADD45A, GALNT14, GCH1, GPR84, GRB10, GYG1, HBB, HBD, HBE1, HBG1, HBG2, HLTF, HP, HPGD, HPR,
HS3ST3B1, IL18R1, IPO11, IRAK3, ITGA7, ITGB3, KCNE1, KLF9, KLHL2, LAIR1, LAIR2, LCN2, LHX4, MACF1, MAOA, MAP2K6, MAP3K20, MAST4, MCEMP1, MMP8, MS4A4A, MS4A4E, MTHFD2, MTRR, MXRA7,
MYO10, NAIP, NLRC4, OLAH, OPLAH, PAG1, PDGFC, PECR, PFKFB2, PHLDA1, PIWIL4, PKM, PLAC8, PXYLP1, RPH3A, RPL31, RSPH9, SAMSN1, SEL1L3, SLC26A11, SLC26A6, SLC26A8, SLC4A1, SLC51A, SMARCD3,
SMN1, SMN2, SMPDL3A, SNX3, SORT1, SPTSSA, STOM, TBC1D8, TDRD9, TLR5, TOMM40L, TRPM2, VNN1, VWA5A, ZDHHC19, ZDHHC20
